Organism: Homo sapiens
Source: TFLink, small- and large-scale evidence (part 2 of 2)

Targets, continued:
MSRB1, MT2A, MTA3, MTBP, MTCH1, MTCH2, MTF2, MTFR2, MTHFD1L, MTHFD2L, MTHFR, MTIF3, MTMR12, MTMR2, MTMR4, MTMR7, MTMR9, MTOR, MTRES1, MTRNR2L3, MTRNR2L8, MTSS2, MTTP, MTURN, MTUS1,
MUC1, MVB12B, MVK, MXI1, MXRA7, MYADM, MYB, MYBL2, MYBPC1, MYBPH, MYBPHL, MYC, MYCN, MYDGF, MYEF2, MYEOV, MYG1, MYH13, MYH9, MYL12A, MYL4, MYL6, MYL6B, MYLIP, MYO10,
MYO15B, MYO18B, MYO1B, MYO1C, MYO5A, MYO5B, MYO6, MYO9B, MYOF, MYOM3, MYPN, MYRIP, MZT2B, N4BP2, N4BP3, NAA10, NAA15, NAA16, NAA20, NAA35, NAA38, NAA60, NAALADL2, NAB2, NABP1,
NACC1, NAE1, NAF1, NAGPA, NAGS, NAIF1, NALF1, NAMPT, NANOS3, NANS, NAP1L1, NAP1L4, NAPA, NAPEPLD, NAPSA, NARF, NASP, NAT9, NAV2, NAV3, NBAS, NBEAL1, NBEAL2, NBN, NBPF1,
NBPF11, NBPF12, NCBP1, NCBP3, NCEH1, NCF4, NCKAP1, NCOA1, NCOA3, NCOA4, NCOA7, NCOR2, NCR1, NDC80, NDEL1, NDRG1, NDRG2, NDRG4, NDST1, NDST2, NDUFA12, NDUFA2, NDUFA5, NDUFA7, NDUFA9,
NDUFAB1, NDUFAF5, NDUFAF6, NDUFB3, NDUFB5, NDUFB9, NDUFC2, NDUFC2-KCTD14, NDUFV2, NDUFV3, NEBL, NECAB1, NECAB2, NEDD4, NEDD4L, NEIL3, NEK1, NEK10, NEK2, NEK6, NEK7, NELFA, NELFB, NEMP1, NEMP2,
NENF, NEU1, NEURL1, NEURL2, NEURL3, NF1, NF2, NFAT5, NFATC2, NFE2, NFE2L1, NFE2L2, NFIB, NFIC, NFIL3, NFIX, NFKB1, NFKBIA, NFKBID, NFKBIE, NFKBIL1, NFRKB, NFX1, NFYC, NGEF,
NGFR, NGLY1, NGRN, NHEJ1, NHERF2, NIBAN1, NIBAN2, NIF3L1, NINJ1, NINJ2, NINL, NIP7, NIPAL1, NIPBL, NIT2, NKAIN2, NKAIN4, NKAP, NKG7, NKIRAS1, NKPD1, NKX2-4, NKX2-5, NLE1, NLK,
NLN, NLRP14, NLRP6, NLRX1, NME1, NME2, NME3, NME7, NMI, NMNAT1, NMNAT2, NMRAL1, NMT1, NMU, NNMT, NOC2L, NOC4L, NOCT, NOD1, NOG, NOL10, NOL11, NOL12, NOL4L, NOLC1,
NOM1, NOP10, NOP14, NOP53, NOP9, NOS3, NOTCH1, NOTCH3, NOX4, NOX5, NOXA1, NOXO1, NPAS1, NPAS2, NPAS4, NPAT, NPB, NPC1, NPEPL1, NPIPB2, NPIPB8, NPL, NPLOC4, NPM1, NPPA,
NPTN, NPW, NQO1, NQO2, NR0B2, NR1D1, NR2C1, NR2C2, NR2E3, NR2F1, NR2F2, NR2F6, NR3C1, NR4A3, NR6A1, NRARP, NRAS, NRBP1, NRDC, NREP, NRG1, NRK, NRP1, NRP2, NRTN,
NSD2, NSD3, NSFL1C, NSL1, NSMAF, NSUN2, NSUN5, NT5C2, NT5C3A, NT5DC3, NTHL1, NTM, NTMT1, NTNG1, NTRK1, NUAK1, NUCB2, NUCKS1, NUDCD2, NUDCD3, NUDT13, NUDT17, NUDT18, NUDT3, NUDT9,
NUF2, NUMA1, NUMB, NUMBL, NUP107, NUP153, NUP155, NUP188, NUP210, NUP210L, NUP214, NUP37, NUP43, NUP50, NUP54, NUP98, NUS1, NUTM1, NVL, NWD1, NXN, NXPE3, NXPH3, NXT1, NXT2,
NYAP1, NYNRIN, OAF, OAT, OBSL1, OCIAD1, ODAD1, ODAPH, ODR4, OGFOD3, OGT, OMA1, ONECUT1, OPA1, OPA3, OPLAH, OPN1SW, OPN4, OR10S1, OR13G1, OR13J1, OR2AJ1, OR2AT4, OR2B11, OR2T10,
OR4K17, OR51B5, OR51F2, OR51T1, OR52H1, OR52K1, OR52M1, OR6A2, OR7C2, OR7G3, OR8B8, OR9G1, ORAI1, ORAI2, ORMDL1, ORMDL3, OSBP, OSBPL10, OSBPL1A, OSBPL2, OSBPL7, OSBPL8, OSBPL9, OSER1, OSGIN1,
OSMR, OSR2, OTOGL, OTOP2, OTUD7B, OTX1, OXCT1, OXR1, OXSM, OXSR1, P2RX5, P2RY6, P3H2, P3H3, P3H4, P4HA1, P4HA2, P4HB, P4HTM, PABIR3, PACRG, PACSIN1, PACSIN2, PADI2, PADI4,
PAEP, PAFAH2, PAIP2, PAK1, PAK1IP1, PAK2, PAK6, PALD1, PALLD, PALM2AKAP2, PALMD, PALS1, PALS2, PAM, PAMR1, PAN3, PANO1, PANX2, PAOX, PAPLN, PAPPA, PAPSS2, PAQR3, PAQR8, PARD3,
PARD6B, PARK7, PARL, PARN, PARP10, PARP2, PARPBP, PATL1, PAWR, PAX6, PAX8, PAXBP1, PAXIP1, PAXX, PBK, PBRM1, PBX1, PCBP1, PCBP3, PCCA, PCDH7, PCDH9, PCDHA13, PCDHB3, PCGF1,
PCGF5, PCID2, PCIF1, PCK1, PCLAF, PCMT1, PCNP, PCNX2, PCNX4, PCSK4, PCSK5, PCYT1B, PCYT2, PDAP1, PDCD1LG2, PDCD2, PDCD6, PDCL, PDE11A, PDE12, PDE2A, PDE4A, PDE4B, PDE4D, PDE6D,
PDE7A, PDE7B, PDE8A, PDGFA, PDGFB, PDGFRB, PDHB, PDHX, PDIK1L, PDK2, PDK3, PDLIM1, PDLIM3, PDLIM4, PDLIM5, PDLIM7, PDP1, PDPK1, PDS5A, PDS5B, PDSS2, PDXK, PDZD7, PDZD9, PEAK1,
PECAM1, PEG10, PEPD, PERP, PES1, PET117, PEX1, PEX12, PEX14, PEX3, PEX5, PEX6, PEX7, PFDN1, PFKFB2, PFKFB4, PFKP, PFN1, PFN2, PGAP1, PGBD3, PGK1, PGM1, PGM2L1, PGR,
PGRMC2, PHACTR1, PHACTR4, PHC1, PHF1, PHF10, PHF12, PHF19, PHF20, PHF21A, PHF24, PHF8, PHGDH, PHKA2, PHLDA1, PHLDA2, PHLDB1, PHLDB3, PHRF1, PHTF1, PHYHIP, PI15, PI4K2A, PI4KA, PIANP,
PIAS1, PIAS3, PIAS4, PICALM, PIDD1, PIGL, PIGP, PIGV, PIK3AP1, PIK3C2A, PIK3C2B, PIK3C2G, PIK3C3, PIK3CB, PIK3CD, PIK3CG, PIK3IP1, PIK3R3, PIM1, PIMREG, PINK1, PINLYP, PINX1, PIP4P2, PIP5K1A,
PIP5K1C, PIPOX, PIR, PISD, PITHD1, PITPNA, PITPNC1, PITPNM1, PITPNM2, PIWIL2, PJA2, PKD1L2, PKIB, PKIG, PKM, PKMYT1, PKNOX1, PKP3, PKP4, PLA2G2E, PLA2G4C, PLA2G4F, PLA2G6, PLAA, PLAAT4,
PLAAT5, PLAC8, PLAC9, PLAGL2, PLAT, PLAU, PLAUR, PLB1, PLBD2, PLCB1, PLCB3, PLCD1, PLCG1, PLCXD2, PLD1, PLD3, PLD6, PLEC, PLEK2, PLEKHA2, PLEKHA4, PLEKHA7, PLEKHA8, PLEKHB2, PLEKHF1,
PLEKHG1, PLEKHG2, PLEKHG4, PLEKHG4B, PLEKHG5, PLEKHH3, PLEKHJ1, PLEKHM1, PLEKHN1, PLG, PLGRKT, PLIN2, PLIN3, PLK1, PLK2, PLK3, PLOD2, PLOD3, PLP2, PLPP3, PLPPR2, PLRG1, PLS1, PLS3, PLSCR1,
PLSCR2, PLVAP, PLXDC1, PLXNA4, PLXNB2, PLXND1, PMCH, PMEL, PMFBP1, PML, PMPCA, PMS1, PNISR, PNKD, PNKP, PNMT, PNP, PNPLA2, PNPLA6, PNPLA8, PNRC2, POC5, POFUT1, POFUT3, POGLUT3,
POGZ, POLA2, POLD4, POLDIP2, POLDIP3, POLE, POLE3, POLG, POLH, POLL, POLM, POLR1A, POLR1D, POLR1E, POLR1G, POLR1H, POLR2A, POLR2B, POLR2K, POLR2L, POLR2M, POLR3C, POLR3D, POM121L2, POR,
POU2F1, POU2F3, POU4F2, POU6F1, PPA2, PPARG, PPAT, PPCDC, PPFIA1, PPFIA3, PPFIBP2, PPIA, PPIB, PPIC, PPIE, PPIG, PPIH, PPIL3, PPIL6, PPIP5K2, PPM1A, PPM1K, PPM1M, PPOX, PPP1CC,
PPP1R11, PPP1R12B, PPP1R12C, PPP1R13B, PPP1R13L, PPP1R14B, PPP1R15A, PPP1R15B, PPP1R18, PPP1R21, PPP1R27, PPP1R37, PPP1R3C, PPP1R3D, PPP1R3E, PPP1R42, PPP1R8, PPP1R9B, PPP2CB, PPP2R2A, PPP2R2C, PPP2R2D, PPP2R3B, PPP2R5A, PPP2R5B,
PPP3CA, PPP3CC, PPP4R1, PPP4R3B, PPP5D1P, PPP6R1, PPP6R3, PPT2, PRAG1, PRC1, PRCD, PRCP, PRDM1, PRDM10, PRDM11, PRDM15, PRDX1, PRDX5, PRDX6, PREB, PRELID1, PRELID2, PREP, PRF1, PRG2,
PRIM1, PRIM2, PRKAB1, PRKAB2, PRKACA, PRKAG2, PRKAG3, PRKCE, PRKCH, PRKCI, PRKCQ, PRKCZ, PRKDC, PRKG1, PRLR, PRMT1, PRMT2IP, PRMT3, PRMT9, PRNP, PROB1, PROCA1, PROCR, PROKR1, PROP1,
PRORP, PROSER2, PROSER3, PROX2, PRP4K, PRPF31, PRPF38A, PRPF40A, PRPF40B, PRPSAP1, PRR11, PRR13, PRR16, PRR3, PRR7, PRR9, PRRC1, PRRC2B, PRRT1, PRSS2, PRSS21, PRSS22, PRSS27, PRSS36, PRSS37,
PRSS42P, PRSS45P, PRSS50, PRUNE1, PRXL2C, PSAP, PSAT1, PSD3, PSEN1, PSKH2, PSMA1, PSMA3, PSMA5, PSMB11, PSMC2, PSMC3IP, PSMC4, PSMC5, PSMC6, PSMD1, PSMD12, PSMD14, PSMD2, PSMD3, PSMD5,
PSMD7, PSMD9, PSME3, PSME4, PSMF1, PSMG4, PSORS1C1, PSTK, PSTPIP2, PTBP1, PTBP3, PTCH1, PTEN, PTER, PTGDR2, PTGER4, PTGFR, PTGIR, PTGR1, PTGR2, PTH1R, PTK2, PTK2B, PTMA, PTMS,
PTOV1, PTP4A1, PTP4A2, PTP4A3, PTPA, PTPN1, PTPN12, PTPN14, PTPN18, PTPN21, PTPN22, PTPN23, PTPN7, PTPN9, PTPRB, PTPRF, PTPRH, PTPRK, PTPRM, PTPRN, PTPRO, PTPRS, PTPRU, PTPRZ1, PTRH1,
PTRH2, PTS, PTTG1, PTX3, PUDP, PUF60, PUM1, PUM2, PUM3, PURA, PURB, PURG, PUS3, PUS7, PUSL1, PVRIG, PWWP2A, PWWP3A, PXK, PXMP2, PXN, PXT1, PYGM, PYM1, PYY,
QKI, QNG1, QPCT, QPCTL, QRICH1, QTMAN, RAB11A, RAB11B, RAB11FIP1, RAB11FIP3, RAB11FIP5, RAB13, RAB19, RAB1A, RAB21, RAB24, RAB27B, RAB29, RAB30, RAB31, RAB32, RAB34, RAB39B, RAB3A, RAB3D,
RAB3GAP2, RAB40C, RAB42, RAB4B, RAB5A, RAB5B, RAB5IF, RAB6A, RAB7A, RAB7B, RAB8A, RAB8B, RABAC1, RABEP1, RABEPK, RABGAP1L, RABGEF1, RABGGTB, RABL6, RACK1, RAD1, RAD18, RAD23A, RAD51AP2, RAD51B,
RAD52, RAD54B, RAD54L2, RAET1E, RAET1L, RAF1, RAG1, RAI14, RALB, RALGAPA1, RALGDS, RALGPS1, RALY, RAN, RANBP1, RANBP17, RANBP2, RANBP9, RANGAP1, RAP1A, RAP1B, RAP2B, RAPGEF2, RAPGEF3, RAPGEF5,
RAPGEFL1, RARA, RASA2, RASAL3, RASD1, RASGEF1C, RASGRP3, RASIP1, RASL10B, RASL11B, RASSF2, RASSF8, RAVER1, RAVER2, RBBP4, RBBP5, RBBP6, RBFA, RBL1, RBL2, RBM14, RBM15, RBM15B, RBM25, RBM27,
RBM28, RBM38, RBM39, RBM45, RBM4B, RBM7, RBMS1, RBMS2, RBMXL1, RBP4, RBPJ, RBSN, RC3H1, RCAN1, RCAN2, RCBTB1, RCBTB2, RCC1, RCC2, RCOR1, RCSD1, RD3L, RDH12, RDH13, RDH5,
RDM1, RDX, RECQL5, REEP5, REL, RELA, RELCH, RELL1, RELN, REPIN1, RERE, RESF1, RETREG2, REV1, REV3L, REXO2, REXO4, RFC5, RFESD, RFFL, RFK, RFPL2, RFT1, RFWD3, RFX1,
RFX2, RFXANK, RGL1, RGL2, RGS10, RGS13, RGS2, RGS20, RGS3, RGS5, RGS6, RGS9, RHAG, RHBDD3, RHBDF1, RHBDL2, RHCE, RHCG, RHEB, RHEBL1, RHOB, RHOBTB2, RHOBTB3, RHOC, RHOD,
RHOG, RHOQ, RHOT1, RHOT2, RHOXF1, RHPN1, RHPN2, RIBC1, RIC8B, RIF1, RIIAD1, RILP, RILPL2, RIMKLA, RIMOC1, RIN1, RIN2, RIN3, RING1, RINT1, RIPK2, RIPK4, RIPOR1, RIPOR3, RITA1,
RLF, RLIM, RMC1, RMDN2, RMDN3, RMND1, RMND5B, RNASE1, RNASE7, RNASEK, RNASEK-C17orf49, RND1, RND2, RND3, RNF10, RNF11, RNF113A, RNF13, RNF130, RNF139, RNF145, RNF166, RNF17, RNF175, RNF182,
RNF183, RNF187, RNF19A, RNF212, RNF212B, RNF214, RNF215, RNF217, RNF220, RNF223, RNF34, RNF38, RNF39, RNF43, RNF44, RNF7, RNFT2, RNPEPL1, RO60, ROBO1, ROBO4, ROCK2, ROR2, RP1L1, RP9,
RPA3, RPAP3, RPGRIP1L, RPH3AL, RPIA, RPL10, RPL10A, RPL11, RPL12, RPL13, RPL14, RPL18, RPL22L1, RPL23A, RPL24, RPL26, RPL27, RPL27A, RPL29, RPL35, RPL36AL, RPL37, RPL38, RPL6, RPLP0,
RPLP2, RPN2, RPP14, RPP21, RPP30, RPRD1A, RPS10, RPS10-NUDT3, RPS15, RPS17, RPS20, RPS26, RPS27, RPS27L, RPS28, RPS29, RPS3, RPS4X, RPS5, RPS6, RPS6KA1, RPS6KA4, RPS6KC1, RPS7, RPS8,
RPS9, RPTOR, RRAGC, RRAS, RRAS2, RREB1, RRM2, RRP1, RRP1B, RRP36, RRP8, RSAD1, RSAD2, RSBN1, RSF1, RSL1D1, RSL24D1, RSPH14, RSPH3, RSPO2, RSRC2, RSRP1, RTBDN, RTEL1, RTEL1-TNFRSF6B,
RTL10, RTL6, RTN3, RTN4, RTN4RL2, RTTN, RUBCN, RUFY2, RUNX1, RUNX2, RUNX3, RUSC2, RUSF1, RWDD1, RXFP1, RXRA, RYBP, RYR3, S100A10, S100A11, S100A12, S100A16, S100A2, S100A3, S100A5,
S100A6, S100A8, S100PBP, S100Z, SAAL1, SACK1A, SACK1F, SACK1G, SACK1H, SACM1L, SAE1, SAG, SALL1, SAMD11, SAMD12, SAMD4A, SAMD4B, SAMD7, SAMSN1, SAP30, SAP30BP, SAR1A, SAR1B, SARAF, SART3,
SAT1, SATB2, SAV1, SAXO2, SAXO5, SBK1, SBK3, SBNO1, SBNO2, SCAF1, SCAF11, SCAF8, SCAI, SCAMP2, SCAMP4, SCAMP5, SCAND3, SCARA5, SCARB1, SCARB2, SCEL, SCFD1, SCG3, SCMH1, SCML4,
SCN1B, SCN4A, SCN5A, SCN8A, SCN9A, SCNM1, SCNN1D, SCOC, SCRIB, SCT, SCUBE2, SCYGR1, SCYGR2, SCYL3, SDCCAG8, SDE2, SDF2, SDF4, SDK1, SDR16C5, SDSL, SEC13, SEC14L1, SEC14L2, SEC14L3,
SEC14L4, SEC22B, SEC22C, SEC23B, SEC24A, SEC24B, SEC24C, SEC31A, SEC31B, SEC61B, SEC62, SEL1L3, SELENOM, SEM1, SEMA3A, SEMA3B, SEMA3C, SEMA5B, SEPHS2, SEPSECS, SEPTIN11, SEPTIN2, SEPTIN5, SEPTIN7, SEPTIN9,
SERINC3, SERINC5, SERPINA3, SERPINB1, SERPINB6, SERPINB7, SERPINB8, SERPINB9, SERPINE1, SERPINH1, SERPINI1, SERTAD2, SERTAD3, SERTM2, SESN1, SESN2, SET, SETBP1, SETD1A, SETD4, SETD5, SETD7, SETX, SEZ6, SF3A2,
SF3A3, SFN, SFPQ, SFR1, SFRP2, SFT2D1, SFT2D3, SFTA2, SFTA3, SFTPC, SFTPD, SFXN5, SGCZ, SGK1, SGK2, SGK3, SGMS1, SGMS2, SGO1, SGO2, SGPL1, SGPP1, SGPP2, SGSM1, SH2B3,
SH2D2A, SH2D4A, SH2D5, SH2D6, SH3BGR, SH3BP1, SH3BP4, SH3D19, SH3GL1, SH3GL2, SH3KBP1, SH3RF2, SH3TC1, SHARPIN, SHBG, SHC1, SHC3, SHC4, SHF, SHISA4, SHKBP1, SHROOM2, SHROOM3, SHTN1, SIAH1,
SIAH2, SIGLEC6, SIGLEC9, SIGLECL1, SIK2, SIK3, SIL1, SIN3B, SIPA1, SIPA1L3, SIRPG, SIRT1, SIRT5, SIRT7, SIX5, SKA1, SKA2, SKAP2, SKIDA1, SKIL, SKP1, SLAIN2, SLAMF7, SLAMF9, SLBP,
SLC11A1, SLC11A2, SLC12A1, SLC12A5, SLC12A6, SLC12A7, SLC12A8, SLC13A4, SLC16A5, SLC16A6, SLC17A3, SLC19A1, SLC19A3, SLC1A3, SLC20A1, SLC20A2, SLC22A11, SLC22A14, SLC22A23, SLC22A4, SLC22A5, SLC23A1, SLC24A1, SLC24A2, SLC25A10,
SLC25A12, SLC25A16, SLC25A19, SLC25A22, SLC25A23, SLC25A25, SLC25A26, SLC25A28, SLC25A3, SLC25A33, SLC25A37, SLC25A38, SLC25A39, SLC25A42, SLC25A44, SLC25A45, SLC26A11, SLC26A2, SLC26A4, SLC26A6, SLC26A8, SLC26A9, SLC27A4, SLC27A5, SLC29A3,
SLC2A12, SLC2A14, SLC2A3, SLC30A5, SLC33A1, SLC33A2, SLC34A1, SLC35A2, SLC35A3, SLC35A4, SLC35B1, SLC35B2, SLC35B4, SLC35D1, SLC35D4, SLC35E4, SLC35F5, SLC35G2, SLC35H1, SLC36A1, SLC36A4, SLC37A2, SLC37A3, SLC38A10, SLC38A12,
SLC38A2, SLC38A6, SLC38A7, SLC38A8, SLC39A10, SLC39A13, SLC39A14, SLC39A3, SLC39A8, SLC3A2, SLC41A1, SLC41A2, SLC43A1, SLC43A3, SLC44A1, SLC45A3, SLC45A4, SLC46A3, SLC48A1, SLC49A3, SLC49A4, SLC4A11, SLC4A4, SLC4A8, SLC50A1,
SLC51B, SLC5A11, SLC5A3, SLC60A2, SLC66A1, SLC66A2, SLC67A1, SLC6A11, SLC6A17, SLC6A19, SLC6A4, SLC6A6, SLC6A8, SLC71A1, SLC75A1, SLC7A11, SLC7A2, SLC7A6, SLC7A8, SLC8A2, SLC8A3, SLC8B1, SLC9A1, SLC9A5, SLC9A8,
SLC9B2, SLCO1B7, SLCO2B1, SLCO3A1, SLCO4A1, SLFN12, SLIRP, SLIT2, SLK, SLMAP, SLTM, SLU7, SLURP2, SLX4IP, SLX9, SMAD1, SMAD3, SMAD6, SMAD7, SMAGP, SMAP2, SMARCA2, SMARCC2, SMARCD1, SMCO2,
SMCO4, SMCR8, SMDT1, SMG6, SMG8, SMG9, SMIM10, SMIM10L1, SMIM12, SMIM14, SMIM15, SMIM24, SMIM3, SMIM36, SMIM8, SMNDC1, SMOX, SMPD1, SMPD2, SMS, SMTN, SMURF1, SMURF2, SMYD3, SNAI1,
SNAI2, SNAI3, SNAP25, SNAP29, SNAP47, SNAPC4, SNAPC5, SNCG, SND1, SNORC, SNPH, SNRK, SNRNP27, SNRNP35, SNRNP70, SNRPA, SNRPA1, SNRPD3, SNRPE, SNTB1, SNTB2, SNUPN, SNX1, SNX10, SNX14,
SNX17, SNX19, SNX2, SNX22, SNX25, SNX27, SNX29, SNX5, SNX8, SNX9, SOCS1, SOCS2, SOCS3, SOCS4, SOCS5, SOCS6, SOCS7, SORBS1, SORBS2, SORBS3, SORL1, SOS1, SOX12, SOX15, SOX6,
SOX7, SOX8, SP100, SP140, SP140L, SP5, SP6, SPAAR, SPACA6, SPACDR, SPAG17, SPAG4, SPAG5, SPAG7, SPAG9, SPARC, SPARCL1, SPAST, SPATA1, SPATA12, SPATA2, SPATA24, SPATA31H1, SPATC1L, SPATS2,
SPATS2L, SPCS2, SPDL1, SPDYA, SPDYC, SPEF2, SPESP1, SPG11, SPG21, SPG7, SPHK1, SPHK2, SPI1, SPINK13, SPINK4, SPIRE1, SPIRE2, SPMIP8, SPNS1, SPNS2, SPOCD1, SPOP, SPOPL, SPPL2A, SPPL3,
SPRED1, SPRED2, SPRED3, SPRING, SPRR1A, SPRR2A, SPRR2D, SPRR3, SPRY1, SPRY2, SPSB1, SPSB2, SPTA1, SPTB, SPTBN4, SPTBN5, SPTLC3, SPTY2D1, SQLE, SQSTM1, SRC, SRCIN1, SRD5A1, SRD5A3, SREBF1,
SREBF2, SREK1, SRF, SRFBP1, SRGAP1, SRGAP2, SRGAP3, SRGN, SRI, SRP68, SRP72, SRPK1, SRPRA, SRPX2, SRRD, SRRM1, SRRM3, SRSF1, SRSF10, SRSF11, SRSF12, SRSF2, SRSF7, SRXN1, SSBP1,
SSBP2, SSBP3, SSC5D, SSMEM1, SSNA1, SSR3, SSTR5, SSU72, SSUH2, SSX2IP, ST3GAL4, ST3GAL5, ST6GALNAC4, ST6GALNAC5, ST6GALNAC6, ST7, ST8SIA1, STAB1, STAG1, STAG2, STAM, STAM2, STAMBP, STAP2, STARD10,
STARD13, STAT1, STAT3, STAT4, STAT5B, STAT6, STAU1, STAU2, STC2, STIL, STIM1, STIMATE, STIMATE-MUSTN1, STK17B, STK3, STK36, STK4, STK40, STKLD1, STMN1, STMN2, STMN3, STMN4, STMP1, STN1,
STOML1, STON2, STPG1, STRA6, STRADA, STRBP, STRC, STRIP1, STRN3, STRN4, STT3A, STT3B, STX10, STX12, STX16, STX16-NPEPL1, STX17, STX1A, STX3, STX6, STXBP1, STXBP3, STXBP5, SUCNR1, SUCO,
SUDS3, SUGCT, SUGP1, SULF2, SULT1B1, SULT2B1, SULT6B1, SUMF1, SUMF2, SUMO1, SUMO2, SUMO3, SUN1, SUN2, SUN3, SUPT3H, SUPT4H1, SUPV3L1, SUSD1, SUSD4, SUV39H2, SVBP, SVIL, SWAP70, SYAP1,
SYBU, SYCN, SYF2, SYMPK, SYN1, SYNC, SYNCRIP, SYNDIG1, SYNE2, SYNGAP1, SYNGR1, SYNGR2, SYNJ2, SYNPO, SYNRG, SYP, SYSRN, SYT1, SYT12, SYT14, SYT17, SYT3, SYT7, SYTL1, SYTL2,
SYTL3, SYVN1, SZRD1, TAB1, TAB3, TACC1, TACC2, TACC3, TACO1, TADA1, TAF11, TAF12, TAF13, TAF1B, TAF1C, TAF1D, TAF3, TAF8, TAFAZZIN, TAGLN2, TAL1, TALDO1, TANC2, TANGO2, TANK,
TAP2, TARS2, TASOR2, TATDN2, TATDN3, TBATA, TBC1D1, TBC1D10A, TBC1D10B, TBC1D13, TBC1D15, TBC1D17, TBC1D20, TBC1D22A, TBC1D23, TBC1D25, TBC1D2B, TBC1D32, TBC1D4, TBC1D5, TBC1D8, TBC1D9, TBC1D9B, TBCD, TBCE,
TBK1, TBKBP1, TBL1X, TBL1XR1, TBL3, TBPL1, TBX3, TCEA1, TCEA2, TCEANC, TCF12, TCF3, TCF4, TCF7, TCIRG1, TCOF1, TCP11, TCP11L1, TCP11L2, TCTN1, TDP1, TDP2, TEAD1, TEAD3, TEC,
TECPR1, TECPR2, TENM2, TENM3, TENT5B, TEPSIN, TERF1, TERF2, TES, TESC, TESMIN, TESPA1, TET1, TET2, TEX10, TEX11, TEX15, TEX19, TEX2, TEX22, TF, TFAP4, TFDP2, TFDP3, TFE3,
TFEB, TFF1, TFG, TFPT, TFR2, TFRC, TG, TGFB1I1, TGFBI, TGFBR2, TGFBRAP1, TGIF1, TGIF2, TGIF2-RAB5IF, TGM5, TGOLN2, THADA, THAP12, THAP2, THAP4, THAP6, THAP7, THAP8, THAP9, THBS1,
THEM4, THEM6, THNSL2, THOC1, THOC2, THOC6, THRAP3, THSD4, THUMPD1, THUMPD2, THUMPD3, TICAM2, TIGD5, TIMM10, TIMM29, TIMM44, TIMP1, TINAGL1, TINF2, TIPIN, TIPRL, TJAP1, TJP2, TJP3, TK2,
TKFC, TKT, TLDC2, TLE2, TLE3, TLE6, TLK2, TLN1, TLN2, TLR1, TLR4, TLR6, TM2D1, TM2D2, TM2D3, TM4SF1, TM4SF19, TM4SF4, TM7SF3, TM9SF1, TM9SF3, TM9SF4, TMBIM1, TMBIM4, TMBIM6,
TMC1, TMC6, TMC8, TMCC1, TMCC2, TMCC3, TMCO2, TMCO6, TMED1, TMED2, TMED6, TMEM100, TMEM101, TMEM102, TMEM105, TMEM11, TMEM116, TMEM120B, TMEM126B, TMEM127, TMEM128, TMEM131L, TMEM132A, TMEM132B, TMEM134,
TMEM140, TMEM143, TMEM144, TMEM145, TMEM147, TMEM154, TMEM156, TMEM158, TMEM164, TMEM165, TMEM167B, TMEM170B, TMEM175, TMEM179, TMEM179B, TMEM18, TMEM183A, TMEM184A, TMEM186, TMEM187, TMEM200A, TMEM200B, TMEM201, TMEM205, TMEM209,
TMEM221, TMEM222, TMEM233, TMEM234, TMEM237, TMEM239, TMEM242, TMEM245, TMEM248, TMEM25, TMEM253, TMEM259, TMEM263, TMEM267, TMEM268, TMEM271, TMEM35A, TMEM37, TMEM39B, TMEM41A, TMEM41B, TMEM50B, TMEM51, TMEM52B, TMEM53,
TMEM54, TMEM59, TMEM62, TMEM63A, TMEM63B, TMEM65, TMEM68, TMEM69, TMEM86A, TMEM9, TMEM91, TMEM97, TMEM9B, TMIE, TMIGD3, TMOD3, TMPPE, TMPRSS11D, TMPRSS11F, TMSB10, TMSB4X, TMT1B, TMUB2, TNC, TNFAIP1,
TNFAIP3, TNFAIP6, TNFRSF10A, TNFRSF10B, TNFRSF18, TNFRSF19, TNFRSF1A, TNFRSF21, TNFRSF8, TNFRSF9, TNFSF18, TNFSF8, TNFSF9, TNIK, TNIP1, TNIP2, TNK2, TNKS, TNNI3, TNNI3K, TNPO1, TNPO3, TNRC18, TNRC6B, TNRC6C,
TNS1, TNS4, TNXB, TOB2, TOMM22, TOMM34, TOMM6, TOP1MT, TOP3A, TOP3B, TOR1AIP1, TOR1AIP2, TOR4A, TP53, TPD52L1, TPD52L2, TPGS2, TPK1, TPM4, TPP1, TPR, TPRG1, TPRG1L, TPRKB, TPST2,
TPT1, TRA2A, TRA2B, TRABD, TRAC, TRAF3IP2, TRAF4, TRAF6, TRAF7, TRAJ22, TRAJ23, TRAJ40, TRAJ6, TRAJ61, TRAJ7, TRAK1, TRAK2, TRAP1, TRAPPC1, TRAPPC12, TRAPPC14, TRAPPC3, TRAPPC5, TRAPPC6A, TRAPPC6B,
TRAPPC8, TRAPPC9, TRAV1-2, TRAV12-1, TRAV12-2, TRBC1, TRBJ1-1, TRBJ1-2, TRBJ1-3, TRBV10-3, TRBV13, TRBV14, TRBV27, TRBV30, TRBV6-1, TRDMT1, TRGJP, TRGV11, TRIAP1, TRIB1, TRIB3, TRIM2, TRIM25, TRIM27, TRIM29,
TRIM34, TRIM35, TRIM44, TRIM47, TRIM5, TRIM54, TRIM58, TRIM6, TRIM6-TRIM34, TRIM62, TRIM63, TRIM65, TRIM67, TRIM69, TRIM72, TRIM9, TRIML2, TRIOBP, TRIP4, TRIP6, TRMO, TRMT1, TRMT112, TRMT13, TRMT2A,
TRMT5, TRMT61B, TRNAU1AP, TRNT1, TRPC4, TRPC4AP, TRPM8, TRPV2, TRPV3, TSC22D1, TSC22D2, TSC22D4, TSEN15, TSEN34, TSEN54, TSG101, TSGA10, TSHR, TSLIG1, TSLIG3B, TSLIG3C, TSNARE1, TSNAX, TSNAX-DISC1, TSPAN1,
TSPAN10, TSPAN12, TSPAN15, TSPAN17, TSPAN19, TSPAN3, TSPAN4, TSPAN5, TSPO2, TSPOAP1, TSPYL6, TSR1, TSR3, TSSC4, TSSK6, TTC1, TTC17, TTC21A, TTC22, TTC28, TTC3, TTC32, TTC33, TTC38, TTC39A,
TTC39C, TTC6, TTC7A, TTC7B, TTC9B, TTI1, TTI2, TTLL12, TTLL13, TTLL4, TTYH1, TUBA1C, TUBA4A, TUBAL3, TUBB2A, TUBB2B, TUBB3, TUBB4B, TUBD1, TUBGCP3, TUFT1, TULP4, TUSC1, TUSC3, TUT4,
TWF1, TWF2, TXK, TXN, TXNDC11, TXNDC2, TXNIP, TXNL4A, TXNRD1, TXNRD2, TYSND1, TYW2, TYW3, TZMP1, U2SURP, UACA, UAP1, UBA1, UBA3, UBA5, UBA52, UBA6, UBAC2, UBALD1, UBALD2,
UBAP1, UBASH3B, UBB, UBC, UBE2A, UBE2B, UBE2D2, UBE2D3, UBE2E3, UBE2F, UBE2F-SCLY, UBE2H, UBE2I, UBE2K, UBE2L6, UBE2Q2, UBE2R2, UBE2V2, UBE2W, UBE2Z, UBE3C, UBE3D, UBE4A, UBLCP1, UBOX5,
UBQLN1, UBQLN2, UBR3, UBR4, UBXN10, UBXN11, UBXN2A, UBXN4, UBXN6, UCHL5, UCKL1, UCN2, UCP2, UFD1, UFL1, UFSP1, UGCG, UGDH, UGGT2, UGT1A6, UGT2B7, ULBP1, ULBP2, ULK2, ULK4,
UMPS, UNC13D, UNC5B, UNC5CL, UNK, UNKL, UPP1, UPP2, UQCC5, UQCC6, UQCRC2, UQCRH, UQCRQ, URB1, URGCP, URM1, UROS, USF2, USH1G, USP10, USP12, USP20, USP24, USP3, USP31,
USP32, USP34, USP36, USP38, USP4, USP42, USP43, USP47, USP48, USP49, USP5, USP53, USP54, USP6NL, USP9X, USPL1, UTP11, UTP25, UTP3, UTP4, UTRN, UTS2B, UVRAG, VAC14, VAMP2,
VAMP3, VAMP4, VANGL2, VAPA, VARS1, VARS2, VASP, VAT1, VAV1, VAV3, VCL, VCPIP1, VCPKMT, VDAC2, VEGFC, VEPH1, VEZF1, VGF, VGLL4, VILL, VIM, VIRMA, VKORC1L1, VMA12, VMAC,
VMP1, VNN2, VNN3P, VOPP1, VPS11, VPS13C, VPS13D, VPS18, VPS28, VPS33A, VPS35L, VPS37B, VPS37D, VPS39, VPS41, VPS45, VPS50, VPS51, VPS72, VPS9D1, VRK3, VRTN, VSIG10, VSIG10L2, VSIG8,
VSTM4, VTA1, VTCN1, VTI1A, VWA1, VWA3A, VWA5A, VWA5B2, VWA7, VWA8, VXN, WARS1, WASF2, WASHC2A, WASHC2C, WBP4, WDPCP, WDR1, WDR12, WDR19, WDR24, WDR25, WDR31, WDR36, WDR37,
WDR45, WDR55, WDR59, WDR62, WDR64, WDR7, WDR70, WDR74, WDR75, WDR81, WDR82, WDR86, WDR87, WDTC1, WEE1, WFIKKN1, WHR1, WHRN, WIPF3, WIPI1, WIZ, WNK4, WNT1, WNT11, WNT2B,
WNT5A, WRAP53, WRNIP1, WSB1, WSB2, WSCD1, WWC1, WWTR1, XDH, XIRP2, XK, XKR8, XKRX, XPNPEP1, XPNPEP2, XPO4, XPO5, XPO6, XPO7, XPOT, XRCC5, XRCC6, XRRA1, XTBD1, XXYLT1,
XYLB, YAE1, YAP1, YARS1, YBEY, YBX3, YDJC, YES1, YIF1B, YIPF2, YJU2, YJU2B, YPEL3, YPEL4, YPEL5, YRDC, YTHDC2, YTHDF2, YTHDF3, YWHAE, YWHAG, YWHAH, YWHAQ, YWHAZ, YY1,
ZBED1, ZBED5, ZBP1, ZBTB1, ZBTB11, ZBTB12, ZBTB16, ZBTB17, ZBTB18, ZBTB20, ZBTB21, ZBTB24, ZBTB26, ZBTB34, ZBTB35, ZBTB37, ZBTB38, ZBTB39, ZBTB4, ZBTB40, ZBTB43, ZBTB45, ZBTB47, ZBTB5, ZBTB7B,
ZC2HC1C, ZC3H10, ZC3H12A, ZC3H12D, ZC3H18, ZC3H4, ZC3H7A, ZC3H7B, ZC3HAV1, ZC3HC1, ZCCHC2, ZCCHC4, ZCCHC9, ZCRB1, ZCWPW1, ZCWPW2, ZDHHC17, ZDHHC18, ZDHHC9, ZEB1, ZEB2, ZFAND2B, ZFAND3, ZFAND4, ZFAND5,
ZFAT, ZFP36L1, ZFP36L2, ZFP37, ZFP42, ZFP57, ZFP62, ZFP91, ZFP91-CNTF, ZFPL1, ZFPM2, ZFR, ZFR2, ZFTA, ZFYVE9, ZG16, ZGLP1, ZHX1-C8orf76, ZKSCAN1, ZKSCAN2, ZKSCAN3, ZMAT4, ZMIZ1, ZMIZ2, ZMYM5,
ZMYM6, ZMYND10, ZMYND11, ZMYND19, ZMYND8, ZNF10, ZNF106, ZNF112, ZNF121, ZNF138, ZNF142, ZNF148, ZNF165, ZNF169, ZNF174, ZNF175, ZNF18, ZNF181, ZNF184, ZNF214, ZNF215, ZNF217, ZNF219, ZNF221, ZNF222,
ZNF227, ZNF233, ZNF235, ZNF239, ZNF26, ZNF260, ZNF268, ZNF274, ZNF276, ZNF280A, ZNF280D, ZNF292, ZNF3, ZNF318, ZNF32, ZNF326, ZNF331, ZNF335, ZNF33B, ZNF34, ZNF341, ZNF343, ZNF350, ZNF354B, ZNF367,
ZNF382, ZNF384, ZNF385A, ZNF394, ZNF395, ZNF397, ZNF398, ZNF41, ZNF425, ZNF44, ZNF451, ZNF460, ZNF474, ZNF484, ZNF497, ZNF501, ZNF503, ZNF507, ZNF510, ZNF511-PRAP1, ZNF512, ZNF518B, ZNF524, ZNF526, ZNF544,
ZNF548, ZNF550, ZNF554, ZNF555, ZNF564, ZNF571, ZNF572, ZNF578, ZNF589, ZNF592, ZNF593, ZNF598, ZNF608, ZNF609, ZNF613, ZNF615, ZNF619, ZNF620, ZNF623, ZNF629, ZNF638, ZNF646, ZNF649, ZNF668, ZNF669,
ZNF674, ZNF683, ZNF695, ZNF697, ZNF70, ZNF704, ZNF706, ZNF709, ZNF76, ZNF761, ZNF764, ZNF765, ZNF770, ZNF771, ZNF775, ZNF778, ZNF787, ZNF789, ZNF790, ZNF792, ZNF808, ZNF821, ZNF827, ZNF83, ZNF839,
ZNF843, ZNF846, ZNF860, ZNF862, ZNF875, ZNF888, ZNF891, ZNF93, ZNHIT1, ZNRF1, ZNRF3, ZSCAN10, ZSCAN12, ZSCAN21, ZSCAN22, ZSCAN25, ZSCAN26, ZSCAN30, ZSCAN31, ZSCAN32, ZSCAN9, ZSWIM5, ZSWIM7, ZSWIM8, ZXDB,
ZYG11B, ZYX, ZZEF1

Transcription factor: FOSL1 (FOS like 1, AP-1 transcription factor subunit)
